MP_FAILURE_OF_EMBRYO_IMPLANTATION
Mus musculus, MSigDB 2026.2.Mm, Mammalian Phenotype Ontology

inability of the blastocyst and/or the uterine environment to successfully synchronize allowing attachment of the blastocyst to the epithelial lining of the uterus, its penetration through the epithelium and any subsequent physiological interactions necessary to sustain embryonic development

Exact source: MP:0001728

Members (54):
Ptgs2, Zc3h4, Tyrobp, Vezt, Zfp830, Bmal1, Kansl3, Taf1d, B3galnt1, Esr1, Scfd1, Hormad1, Nup155, Lif, Taf12, Exosc2, Cdc73, Gm20517, Cct8, Nars1, Brk1, Olfm1, Eif2s1, Dctn6, Nifk,
Pcyt1a, Fzd4, Rbbp4, Mcrs1, Polr1d, Kif11, Prpf4b, Polr2b, Ddr1, Polr2j, Cdx2, Isy1, Psmc3, Prl, Tomm20, Psmc4, Il6st, Taf5, Klf5, Pold2, Sptb, Taf1c, Fkbp4, Smarcb1, Clptm1,
Hmx3, Ttc4, Eomes, Aatf
